Organism: Homo sapiens
Source: DSigDB
Evidence: text mining of abstracts

Genes named with it (1):
- PRL (prolactin): PMID 23048138, 22785163, 23739791, 21506724, 20978217

Compound: Ergometrine
